# OBI1-AS1

Organism: Homo sapiens
Source: Enrichr library lncHUB lncRNA Co-Expression
Set type: genes whose expression correlates most with the named gene across public RNA-seq samples
Resource: https://amp.pharm.mssm.edu/lnchub/

Genes (100):
TJP2 NDRG2 ADCY8 THRA RAP2A NTSR2 NCAM1 DPP8 LUZP2 RFTN2 SPARCL1 TTYH1 HEPACAM ARHGEF7 ASB3 ADGRL3 GPRC5B PTPN11 ALDOC FMN2 DYNC1LI2 RBSN PEA15 ZFR KCNN3
RAB41 KIF1B ADAM22 OBI1 FAM168A DAAM2 SLC25A53 SH3GL2 RFX4 ADD3 GPM6A MTURN P2RY12 NRXN1 SYT11 LSAMP CACNG7 SAMD8 TMOD2 NTRK2 DENND5A FEZ1 AHCYL1 PPP2R2B WASF3
KCND2 CDH20 AKAP11 KLHL32 SLCO1C1 OGFRL1 ADCY2 CLASP2 PCYT1B LIX1 USP46 MLC1 GPATCH11 TCF12 NKAIN3 CCDC88A ARHGEF6 AMER2 SEPTIN3 CTNND2 FSD1L ADGRB3 IL17D NKAIN4 GMFB
SNN MTSS2 KIF2A KIF21B GALNT13 ARNT2 FUT9 OPHN1 SALL2 FCHSD2 GPR75 B3GAT2 CADM2 ANKFY1 ADCYAP1R1 DCLK2 PHLPP1 APC PCDH15 SPAG9 GRIK4 QKI KCNJ10 ATP1A2 GPM6B
